AKBA
Homo sapiens, Probes & Drugs

Targets (4):
- ALOX5 (arachidonate 5-lipoxygenase): biochemical pActivity 5.57; cellular pActivity 4.45
- PIN1 (peptidylprolyl cis/trans isomerase, NIMA-interacting 1): biochemical pActivity 4.29
- PREP (prolyl endopeptidase): biochemical pActivity 5.1
- PTGES (prostaglandin E synthase): biochemical pActivity 5.52; cellular pActivity 5.52
